GO term: unsaturated fatty acid biosynthetic process
Species: Candida parapsilosis CDC317
Database: Gene Ontology annotations
Description: The chemical reactions and pathways resulting in the formation of an unsaturated fatty acid, any fatty acid containing one or more double bonds between carbon atoms.
Identifier: GO:0006636
Synonyms: unsaturated fatty acid anabolism; unsaturated fatty acid biosynthesis; unsaturated fatty acid formation; unsaturated fatty acid synthesis
Parent terms: is a fatty acid biosynthetic process; is a unsaturated fatty acid metabolic process
Aspect: biological process
Evidence codes: IDA direct assay; IEA electronic annotation; IMP mutant phenotype

Genes annotated directly (4):
- FAD3 (Fad3p): acts upstream of or within, IDA PMID:24681902
- OLE2 (Ole2p): acts upstream of or within, IEA
- FAD2 (Fad2p): acts upstream of or within, IDA PMID:24681902
- OLE1 (stearoyl-CoA 9-desaturase): acts upstream of or within, IMP PMID:20974817
